Organism: Homo sapiens
Source: miEAA, miRTarBase mature

microRNAs (74):
hsa-miR-550b-3p hsa-let-7a-2-3p hsa-miR-4524b-3p hsa-miR-7515 hsa-miR-3154 hsa-miR-4701-5p hsa-miR-588 hsa-miR-3180-5p hsa-miR-6891-3p hsa-miR-30a-5p hsa-miR-34a-3p hsa-miR-330-3p hsa-let-7g-3p hsa-miR-6770-5p hsa-miR-6765-3p hsa-miR-3065-3p hsa-miR-6867-3p hsa-miR-629-3p hsa-miR-5584-5p hsa-miR-485-5p hsa-miR-3622a-3p hsa-miR-6743-5p hsa-miR-383-3p hsa-miR-6835-3p hsa-miR-6795-3p
hsa-miR-520a-5p hsa-miR-4521 hsa-miR-6887-3p hsa-miR-1324 hsa-miR-1253 hsa-miR-3179 hsa-miR-6825-5p hsa-miR-4667-3p hsa-miR-3202 hsa-miR-3977 hsa-miR-6884-5p hsa-miR-4251 hsa-miR-3929 hsa-miR-1470 hsa-miR-4718 hsa-miR-4688 hsa-miR-617 hsa-miR-550a-3p hsa-miR-370-5p hsa-miR-423-5p hsa-miR-765 hsa-miR-3675-3p hsa-miR-3975 hsa-miR-4469 hsa-miR-3190-5p
hsa-miR-6072 hsa-miR-2467-5p hsa-miR-7106-5p hsa-miR-5196-5p hsa-miR-4747-5p hsa-miR-24-3p hsa-miR-525-5p hsa-miR-3622b-3p hsa-miR-3188 hsa-miR-7109-3p hsa-miR-605-3p hsa-miR-6787-3p hsa-miR-3617-3p hsa-miR-4478 hsa-miR-6826-3p hsa-miR-4713-5p hsa-miR-3714 hsa-miR-4304 hsa-miR-1304-5p hsa-miR-1207-3p hsa-miR-6765-5p hsa-miR-9500 hsa-miR-4779 hsa-miR-3184-5p

microRNA set: URM1
